Organism: Mus musculus
Source: Mouse Genome Informatics, Mammalian Phenotype annotations of single-gene genotypes

Genes whose perturbation gives this phenotype (2):
- Dusp22 (dual specificity phosphatase 22): Dusp22<tm1Tht>/Dusp22<tm1Tht> PMID:24714587
- Mark2 (MAP/microtubule affinity regulating kinase 2): Mark2<tm1Hpw>/Mark2<tm1Hpw> PMID:11287624

Phenotype: increased renal glomerulus lobularity
distortion of the renal glomerular architecture usually accompanied by increased mesangial cell proliferation and following crowding of the proliferated cells towards the axis of the capillary loops and peripheral recanalization, giving the glomerular tuft a lobular or hypersegmented appearance
Identifier: MP:0011567
Synonyms: accentuated glomerular lobulation; hyperlobular glomeruli; hypersegmented glomeruli; increased renal glomerular lobularity; lobulated glomeruli; lobulation of the glomerular tuft
Parent terms: is a abnormal renal glomerulus morphology
